# negative regulation of cell size

Organism: Drosophila melanogaster
Source: Gene Ontology annotations
Aspect: biological process
Evidence codes: IGI genetic interaction; IMP mutant phenotype

Any process that reduces cell size.

Genes annotated directly (22):
- Sema1a (Semaphorin 1a): involved in, IMP PMID:23177958
- Nprl3 (Nitrogen permease regulator-like 3): involved in, IMP PMID:24786828
- Pten (Phosphatase and tensin homolog): acts upstream of, IMP PMID:10556061
- AMPKalpha (AMP-activated protein kinase alpha subunit): involved in, IMP PMID:24337115
- foxo (forkhead box, sub-group O): acts upstream of, IMP PMID:12844367
- Erk7 (Extracellularly regulated kinase 7): involved in, IMP PMID:21847093
- Iml1 (Increased minichromosome loss 1): involved in, IMP (part of positive regulation of TOR signaling) PMID:23723238
- gig (gigas): involved in, IGI with FB:FBgn0290397 PMID:11348592; IGI with FB:FBgn0290397 PMID:11390358; IMP PMID:12766776; IMP PMID:19216764; 1 more
- Cad96Ca (Cadherin 96Ca): involved in, IMP PMID:21847093
- Nprl2 (Nitrogen permease regulator-like 2): involved in, IMP PMID:24786828
- Alk (Anaplastic lymphoma kinase): involved in, IMP PMID:21949657
- RhoGAPp190 (Rho GTPase activating protein p190): involved in, IMP PMID:23177958
- stg (string): involved in, IMP PMID:21847093
- CG10738 (uncharacterized protein): involved in, IMP PMID:21847093
- mbt (mushroom bodies tiny): involved in, IMP PMID:21847093
- Myb (Myb oncogene-like): involved in, IMP PMID:21847093
- CG10177 (uncharacterized protein): involved in, IMP PMID:21847093
- Thor (thor): involved in, IMP PMID:19917724
- Tsc1 (Tsc1): involved in, IGI with gig PMID:11348592; IGI with gig PMID:11390358; IMP PMID:11390358; IMP PMID:12766776; 2 more
- pbl (pebble): involved in, IMP PMID:23177958
- RasGAP1 (Ras GTPase activating protein 1): involved in, IMP PMID:19216764
- RhoGAP1A (Rho GTPase activating protein at 1A): involved in, IMP PMID:21847093

Identifier: GO:0045792
Synonyms: down regulation of cell size; down-regulation of cell size; downregulation of cell size
Parent terms: is a regulation of cell size
